Organism: Gallus gallus
Source: Gene Ontology annotations
Aspect: biological process
Evidence codes: IEA electronic annotation

Genes annotated directly (1):
- ZIC3 (Zic family member 3): involved in, IEA

GO term: central nervous system segmentation
Division of the central nervous system into a series of semi-repetitive parts or segments.
Identifier: GO:0035283
Parent terms: is a segmentation; part of central nervous system development
